# Lichen Planus

Organism: Homo sapiens
Source: DisGeNET, all sources
Class: Disease or Syndrome

Score below 0.1, mostly text-mined (106):
IFNG, TNF, BCL2, IL6, DSG1, DSG3, FLG, CXCR3, HLA-DRB1, IL17A, JAK1, CXCL9, PTGS2, ERVW-1, FOXP3, IL23A, ADM, AGER, APOB, C5AR1, CAMP, CASP1, CASP3, CDA, CHI3L1,
COL17A1, CLDN7, CRH, CRHR1, ELANE, ERBB2, FLT4, GPT, GZMB, HLA-A, HLA-DQA1, HMGB1, ICAM1, IFNA1, IFNA13, IFNB1, IGFBP4, IDO1, IRF7, ITGB2, IVL, JAK2, LAMP1, LCN2, LTA,
MMP2, MMP3, MMP9, ABCC1, MT-CO2, MTHFR, PDC, PECAM1, PRL, MOK, RPE65, S100A8, S100A9, SERPINB4, STAT1, ABCC8, ZEB1, TGFB1, TGM2, TLR4, TP53, TWIST1, UVRAG, VCAM1, VIM,
WNT5A, TP63, NRP2, AIM2, APOBEC3B, ABCB6, GNLY, YME1L1, CKAP4, VASH1, DUOX1, CARD18, MARCKSL1, WLS, PDCD1LG2, HOPX, HAVCR2, ABCC11, TSLP, NLRP3, MIR155HG, DCD, TCHHL1, RBM45, CLEC4C,
IL31, MIR155, MIR203A, MIR31, LINC02210-CRHR1, MTCO2P12

UMLS: C0023646
